# mmu-miR-12180-3p

Organism: Mus musculus
Source: DIANA-TarBase v9

Targets supported by HITS-CLIP (4):
- Creb1 (cAMP responsive element binding protein 1)
- H13 (histocompatibility 13)
- Thoc1 (THO complex 1)
- Zc3h12c (zinc finger CCCH type containing 12C)
